# Immune System Activation in Hyperthyroidism

Organism: Homo sapiens
Source: Enrichr library Elsevier Pathway Collection
Set type: genes taking part in a curated pathway
Resource: http://www.transgene.ru/disease-pathways/

Genes (47):
AKT1, BLNK, CD247, CD28, CD3D, CD3E, CD3G, CD4, CD40, CD40LG, CD79A, CD79B, CD80, CD86, CTLA4, FCER1G, FYN, GATA3, HLA-DRB3, IL2, IL2RA, IL2RB, IL2RG, IL4, IL4R,
IL5, ITPR1, JAK1, JAK3, LAT, LCK, LYN, MAF, NFATC1, PDPK1, PLCG1, PRKCQ, PTPN11, PTPN6, RAG1, RAG2, STAT6, SYK, TRA, TRB, TSHR, ZAP70
